Organism: Homo sapiens
Source: Orphanet rare diseases and associated genes

Associated genes (1):
- CNBP (CCHC-type zinc finger nucleic acid binding protein): disease-causing germline mutation(s), PMID:20301639

Disease: Proximal myotonic myopathy
A rare myotonic dystrophy of juvenile or adult-onset characterized by mild and fluctuating myotonia, muscle weakness, and rarely cardiac conduction disorders.
Identifier: ORPHA:606
Parent terms: is a Rare disorder with ptosis; is a Myotonic dystrophy; is a Syndromic genetic cataract; is a Rare disorder with hypergonadotropic hypogonadism; is a Syndromic cataract
